ornithine decarboxylase activity
Candida albicans SC5314, Gene Ontology annotations

Catalysis of the reaction: L-ornithine + H+ = CO2 + putrescine.

Identifier: GO:0004586
Parent terms: is a carboxy-lyase activity
Aspect: molecular function
Evidence codes: IBA biological aspect of ancestor; IGI genetic interaction; ISS sequence or structural similarity

Genes annotated directly (1):
- SPE1 (ornithine decarboxylase): enables, IGI with SGD:S000001667 PMID:9392083; ISS PMID:9294258; IBA
